GO term: fibroblast growth factor receptor binding
Species: Danio rerio
Database: Gene Ontology annotations
Description: Binding to a fibroblast growth factor receptor (FGFR).
Identifier: GO:0005104
Synonyms: FGF receptor binding; FGFR binding
Parent terms: is a growth factor receptor binding
Child terms with annotated genes: type 1 fibroblast growth factor receptor binding (3); type 2 fibroblast growth factor receptor binding (3)
Aspect: molecular function
Evidence codes: IBA biological aspect of ancestor; IDA direct assay; IEA electronic annotation; ISS sequence or structural similarity; NAS non-traceable author statement

Genes annotated directly (5):
- fgf8b (fibroblast growth factor 8b): enables, NAS PMID:11091072
- fgf19 (fibroblast growth factor 19): enables, IEA; IBA
- fgf17 (fibroblast growth factor 17): enables, NAS PMID:15196956
- fgf1a (fibroblast growth factor 1a): enables, ISS; IBA
- fgf3 (fibroblast growth factor 3): enables, IDA PMID:8622866; IBA

Genes annotated directly: enables, IBA (4):
- frs3 (fibroblast growth factor receptor substrate 3)
- frs2b (fibroblast growth factor receptor substrate 2b)
- fgf16 (fibroblast growth factor 16)
- frs2a (fibroblast growth factor receptor substrate 2a)

Further genes annotated to more specific terms (1):
fgf8a
